microRNA set: regulation of T cell differentiation (GO:0045580)
Species: Homo sapiens
Database: miEAA, GO Annotations indirect mature

microRNAs (113):
hsa-miR-4781-5p, hsa-miR-548ab, hsa-miR-6815-5p, hsa-miR-3173-3p, hsa-miR-6811-3p, hsa-miR-5001-5p, hsa-miR-4418, hsa-miR-663a, hsa-miR-548ap-5p, hsa-miR-548k, hsa-miR-765, hsa-miR-142-5p, hsa-miR-30a-5p, hsa-miR-149-5p, hsa-miR-26b-5p, hsa-let-7b-5p, hsa-miR-5008-5p, hsa-miR-17-3p, hsa-miR-548o-5p, hsa-miR-548c-5p, hsa-miR-4492, hsa-miR-33a-3p, hsa-miR-4720-5p, hsa-miR-580-5p, hsa-miR-29b-3p,
hsa-miR-221-5p, hsa-miR-3652, hsa-miR-7106-5p, hsa-miR-423-5p, hsa-miR-548l, hsa-miR-744-3p, hsa-miR-4695-5p, hsa-miR-92a-3p, hsa-miR-5591-5p, hsa-miR-548w, hsa-miR-6778-5p, hsa-miR-7854-3p, hsa-miR-920, hsa-miR-762, hsa-miR-218-5p, hsa-miR-548b-5p, hsa-miR-8073, hsa-miR-4300, hsa-miR-6865-5p, hsa-miR-548y, hsa-miR-203a-3p, hsa-miR-6090, hsa-miR-548i, hsa-miR-185-3p, hsa-miR-509-5p,
hsa-miR-548j-5p, hsa-miR-744-5p, hsa-miR-583, hsa-miR-548d-5p, hsa-miR-133a-3p, hsa-miR-6787-5p, hsa-miR-6726-5p, hsa-miR-8054, hsa-miR-6870-5p, hsa-miR-5590-3p, hsa-miR-4799-3p, hsa-miR-4633-5p, hsa-miR-4723-5p, hsa-miR-548ad-5p, hsa-miR-548a-5p, hsa-miR-548aq-5p, hsa-miR-6891-5p, hsa-miR-4511, hsa-miR-4446-3p, hsa-miR-4430, hsa-miR-4680-5p, hsa-miR-4999-5p, hsa-miR-4508, hsa-miR-214-5p, hsa-miR-4718,
hsa-miR-342-3p, hsa-miR-7111-5p, hsa-miR-6825-5p, hsa-miR-3184-5p, hsa-miR-335-5p, hsa-miR-6827-5p, hsa-miR-548am-5p, hsa-miR-1537-5p, hsa-miR-509-3-5p, hsa-miR-6514-3p, hsa-miR-4779, hsa-miR-548bb-5p, hsa-miR-559, hsa-miR-618, hsa-miR-125b-5p, hsa-miR-29a-3p, hsa-miR-4498, hsa-miR-455-3p, hsa-miR-548ak, hsa-miR-548b-3p, hsa-miR-6802-5p, hsa-miR-3621, hsa-miR-548ae-5p, hsa-miR-1908-5p, hsa-miR-4539,
hsa-miR-1233-5p, hsa-miR-532-5p, hsa-miR-548av-5p, hsa-miR-5588-5p, hsa-miR-548ay-5p, hsa-miR-3622b-5p, hsa-miR-548au-5p, hsa-miR-484, hsa-miR-548as-5p, hsa-miR-106b-3p, hsa-miR-548ar-5p, hsa-miR-5698, hsa-miR-548h-5p
